Ververi-Brady syndrome 2
Rattus norvegicus, Rat Genome Database disease ontology annotations

A variable neurodevelopmental condition characterized by developmental delay, poor growth, hypotonia, and dysmorphic facial features, caused by heterozygous mutation in the SEPHS1 gene on chromosome 10p13.

Identifier: DOID:9009403
Synonyms: VERBRAS2
Parent terms: is a Facies; is a Developmental Disabilities
Evidence codes: ISO sequence orthology

Genes annotated directly (1):
- Sephs1 (selenophosphate synthetase 1): ISO from OMIM; ISO from ClinVar PMID:25741868
